integrated stress response signaling
Homo sapiens, Gene Ontology annotations

The series of molecular signals generated in response to diverse stress stimuli required to restore cellular homeostasis. The core event in this pathway is the phosphorylation of eIF2 alpha by one of four members of the eIF2a kinase family (EIF2AK1/HRI, EIF2AK2/PKR, EIF2AK3/PERK and EIF2AK4/GCN2), which leads to a decrease in global protein synthesis and the induction of selected genes, including the transcription factor ATF4, that together promote cellular recovery.

Identifier: GO:0140467
Parent terms: is a cellular response to stress; is a intracellular signaling cassette
Child terms with annotated genes: PERK-mediated unfolded protein response (7); PKR/eIFalpha signaling (2); HRI-mediated signaling (9); GCN2-mediated signaling (4)
Aspect: biological process
Evidence codes: IDA direct assay; IEA electronic annotation; IMP mutant phenotype; NAS non-traceable author statement

Genes annotated directly (26):
- JUNB (JunB proto-oncogene, AP-1 transcription factor subunit): involved in, NAS PMID:28566324
- CEBPB (CCAAT enhancer binding protein beta): involved in, NAS PMID:28566324
- NFE2L1 (NFE2 like bZIP transcription factor 1): involved in, NAS PMID:28566324
- CREBZF (CREB/ATF bZIP transcription factor): involved in, NAS PMID:28566324
- MAF (MAF bZIP transcription factor): involved in, NAS PMID:28566324
- QRICH1 (glutamine rich 1): involved in, IMP PMID:33384352
- DDIT3 (DNA damage inducible transcript 3): involved in, NAS PMID:28566324; IDA PMID:30639358
- OMA1 (OMA1 zinc metallopeptidase): involved in, IDA PMID:32132706; IDA PMID:32132707
- NFE2L2 (NFE2 like bZIP transcription factor 2): involved in, NAS PMID:28566324
- FOS (Fos proto-oncogene, AP-1 transcription factor subunit): involved in, NAS PMID:28566324
- DELE1 (DAP3 binding cell death enhancer 1): involved in, IDA PMID:32132706; IDA PMID:32132707
- EIF2AK1 (eukaryotic translation initiation factor 2 alpha kinase 1): involved in, IDA PMID:32132707
- ATF4 (activating transcription factor 4): involved in, NAS PMID:28566324; IDA PMID:32132707; IEA
- NFE2L3 (NFE2 like bZIP transcription factor 3): involved in, NAS PMID:28566324
- BATF3 (basic leucine zipper ATF-like transcription factor 3): involved in, NAS PMID:28566324
- CEBPE (CCAAT enhancer binding protein epsilon): involved in, NAS PMID:28566324
- MAFB (MAF bZIP transcription factor B): involved in, NAS PMID:28566324
- JUN (Jun proto-oncogene, AP-1 transcription factor subunit): involved in, NAS PMID:28566324
- FOSL1 (FOS like 1, AP-1 transcription factor subunit): involved in, NAS PMID:28566324
- CREB3 (cAMP responsive element binding protein 3): involved in, NAS PMID:28566324
- CEBPD (CCAAT enhancer binding protein delta): involved in, NAS PMID:28566324
- BATF (basic leucine zipper ATF-like transcription factor): involved in, NAS PMID:28566324
- NFE2 (nuclear factor, erythroid 2): involved in, NAS PMID:28566324
- BATF2 (basic leucine zipper ATF-like transcription factor 2): involved in, NAS PMID:28566324
- CEBPA (CCAAT enhancer binding protein alpha): involved in, NAS PMID:28566324
- CEBPG (CCAAT enhancer binding protein gamma): involved in, NAS PMID:28566324

Complexes and other annotated entities (22):
- bZIP transcription factor complex, ATF4-BATF2: involved in, NAS PMID:28566324
- bZIP transcription factor complex, ATF4-BATF: involved in, NAS PMID:28566324
- bZIP transcription factor complex, ATF4-NFE2L2: involved in, NAS PMID:28566324
- bZIP transcription factor complex, ATF4-NFE2L1: involved in, NAS PMID:28566324
- bZIP transcription factor complex, ATF4-CEBPD: involved in, NAS PMID:28566324
- bZIP transcription factor complex, ATF4-DDIT3: involved in, NAS PMID:28566324
- bZIP transcription factor complex, ATF4-JUN: involved in, NAS PMID:28566324
- bZIP transcription factor complex, ATF4-JUNB: involved in, NAS PMID:28566324
- bZIP transcription factor complex, ATF4-CEBPB: involved in, NAS PMID:28566324
- bZIP transcription factor complex, ATF4-MAF: involved in, NAS PMID:28566324
- bZIP transcription factor complex, ATF4-CEBPE: involved in, NAS PMID:28566324
- bZIP transcription factor complex, ATF4-CEBPA: involved in, NAS PMID:28566324
- bZIP transcription factor complex, ATF4-NFE2: involved in, NAS PMID:28566324
- bZIP transcription factor complex, ATF4-NFE2L3: involved in, NAS PMID:28566324
- bZIP transcription factor complex, ATF4-BATF3: involved in, NAS PMID:28566324
- bZIP transcription factor complex, ATF4-CREBZF: involved in, NAS PMID:28566324
- bZIP transcription factor complex, ATF4-FOS: involved in, NAS PMID:28566324
- bZIP transcription factor complex, ATF4-MAFB: involved in, NAS PMID:28566324
- bZIP transcription factor complex, ATF4-CEBPG: involved in, NAS PMID:28566324
- bZIP transcription factor complex, ATF4-FOSL1: involved in, NAS PMID:28566324
- bZIP transcription factor complex, ATF4-ATF4: involved in, NAS PMID:28566324
- bZIP transcription factor complex, ATF4-CREB3: involved in, NAS PMID:28566324

Further genes annotated to more specific terms (12):
ARIH1 ATAD3A EIF2AK3 EIF2AK4 EIF2S1 GCN1 HERC5 IMPACT KCMF1 MAP3K20 RPAP2 UBR4
